Organism: Saccharomyces cerevisiae S288C
Source: Gene Ontology annotations
Aspect: biological process
Evidence codes: HGI high-throughput genetic interaction; IBA biological aspect of ancestor; IDA direct assay; IEA electronic annotation; IGI genetic interaction; IMP mutant phenotype; IPI physical interaction; NAS non-traceable author statement

Genes annotated directly (52):
- BST1 (Bst1p): involved in, IMP PMID:11673477
- CDC48 (AAA family ATPase CDC48): involved in, IMP PMID:11739805; IMP PMID:11740563; IMP PMID:11756557; IMP PMID:11813000; 2 more
- YDJ1 (type I HSP40 co-chaperone YDJ1): involved in, IMP PMID:15252059; IMP PMID:15342786
- VMS1 (Vms1p): involved in, IMP PMID:21148305; IBA
- CNE1 (calnexin): involved in, IMP PMID:7814381; IBA
- STE24 (zinc metalloprotease): involved in, IGI with SEC66 (part of post-translational protein targeting to membrane, translocation) PMID:26771486; IMP (part of post-translational protein targeting to membrane, translocation) PMID:26771486
- MNS1 (mannosyl-oligosaccharide 1,2-alpha-mannosidase): involved in, IMP PMID:8905927; IBA
- EPS1 (protein disulfide isomerase EPS1): involved in, IMP PMID:12881414
- HLJ1 (type I HSP40 co-chaperone HLJ1): involved in, IMP PMID:15252059; IMP PMID:15342786
- UBX4 (Ubx4p): involved in, IMP PMID:19359248; IGI with VMS1 PMID:21148305
- KAR2 (Hsp70 family ATPase KAR2): involved in, IMP PMID:11381090; NAS PMID:16873065; IBA
- KAR3 (Kar3p): acts upstream of or within, IMP PMID:39841550
- NPL4 (nuclear protein localization protein 4): involved in, IMP PMID:11739805; IMP PMID:11740563; IMP PMID:11813000; IDA PMID:31249135; 1 more
- UFD1 (polyubiquitin-binding protein UFD1): involved in, IMP PMID:11739805; IMP PMID:11740563; IMP PMID:11813000; IDA PMID:31249135; 1 more
- EMP47 (Emp47p): acts upstream of or within, IGI with EMP46 PMID:42412609
- PBN1 (Pbn1p): involved in, IMP PMID:16418276
- HRD3 (ubiquitin ligase complex subunit HRD3): involved in, IDA PMID:12105183; NAS PMID:16873065; NAS PMID:16873066
- HUL5 (ubiquitin-ubiquitin ligase HUL5): involved in, IMP PMID:17190603
- SHP1 (protein phosphatase regulator SHP1): involved in, IMP PMID:21148305
- POF1 (nicotinamide-nucleotide adenylyltransferase): involved in, IMP PMID:22204397; IPI with UBC7 PMID:22204397
- VIK1 (Vik1p): acts upstream of or within, IMP PMID:39841550
- ADD37 (Add37p): involved in, IMP PMID:12711700
- PMT1 (dolichyl-phosphate-mannose-protein mannosyltransferase PMT1): involved in, IGI with PMT2 PMID:18182384; IMP PMID:18182384; IGI with PMT2 PMID:21147851; IGI with HRD1 PMID:21147851
- UBX2 (Ubx2p): involved in, IMP PMID:16179952; IPI with SSM4 PMID:16179952; IPI with CDC48 PMID:16179952; IPI with UFD1 PMID:16179952; 6 more
- SEC61 (translocon subunit SEC61): involved in, IPI with CDC48 PMID:19696741; IPI with HRD3 PMID:19696741; IMP PMID:24314051
- MNL1 (alpha-1,2-mannosidase MNL1): involved in, IEA
- MNL2 (putative mannosidase MNL2): involved in, IGI with MNL1 PMID:21971548; IBA
- EMP46 (Emp46p): acts upstream of or within, IGI with EMP47 PMID:42412609
- ATG19 (Atg19p): involved in, IMP PMID:17238920
- PNG1 (peptide-N4-(N-acetyl-beta-glucosaminyl)asparagine amidase): involved in, IDA PMID:16401726; IMP PMID:25497214; IEA
- RAD6 (E2 ubiquitin-conjugating protein RAD6): involved in, IGI with SSM4 PMID:23988329; IGI with HRD1 PMID:23988329
- CUE1 (Cue1p): involved in, NAS PMID:23665230; IMP PMID:9388185
- NAT3 (peptide alpha-N-acetyltransferase complex B subunit NAT3): involved in, IMP PMID:23363603
- SEC13 (GTPase-activating protein SEC13): involved in, IMP PMID:12538638
- USA1 (Usa1p): involved in, IGI with IRE1 PMID:16873066; IMP PMID:16873066; IPI with HRD1 PMID:16873066; NAS PMID:16873066
- DFM1 (Dfm1p): involved in, IMP PMID:20579315; IBA
- YOS9 (Yos9p): involved in, IMP PMID:16168370; IMP PMID:16168371; IMP PMID:16168372; NAS PMID:16873065; 4 more
- RAD23 (Rad23p): involved in, IMP PMID:15167887; IDA PMID:16401726; NAS PMID:21807993
- SSM4 (E3 ubiquitin-protein ligase SSM4): involved in, IMP PMID:11641273; IMP PMID:15252059; NAS PMID:16179953; IBA
- SCJ1 (Scj1p): involved in, IMP PMID:11381090
- UBR1 (E3 ubiquitin-protein ligase UBR1): involved in, IGI with SSM4 PMID:23988329; IGI with HRD1 PMID:23988329; IMP PMID:23988329
- RPT4 (proteasome regulatory particle base subunit RPT4): involved in, IMP PMID:18174173; IBA
- PMT2 (dolichyl-phosphate-mannose-protein mannosyltransferase PMT2): involved in, IMP PMID:18182384; IGI with PMT1 PMID:21147851; IGI with HRD1 PMID:21147851
- DER1 (derlin): involved in, IPI with HRD3 PMID:16619026; IPI with HRD1 PMID:16619026; NAS PMID:16873066; IMP PMID:23363603; 2 more
- UFD2 (ubiquitin-ubiquitin ligase UFD2): involved in, IMP PMID:21148305; NAS PMID:21807993; IEA; IBA
- UBC7 (E2 ubiquitin-conjugating protein UBC7): involved in, IDA PMID:12105183; NAS PMID:23665230; IGI with UBC6 PMID:8641272; IGI with SEC61 PMID:8641272; 4 more
- DSK2 (ubiquitin domain-containing protein DSK2): involved in, IMP PMID:15167887
- JEM1 (Jem1p): involved in, IMP PMID:11381090
- HRD1 (E3 ubiquitin-protein ligase HRD1): involved in, IMP PMID:11146622; IDA PMID:14593114; NAS PMID:16873066; IMP (has input HMG2) PMID:17035235; 1 more
- UBC1 (E2 ubiquitin-conjugating protein UBC1): involved in, IGI with UBC7 PMID:10878801; IMP PMID:10878801
- LCL2 (Lcl2p): involved in, HGI with JEM1 PMID:19325107; HGI with HRD3 PMID:19325107; HGI with USA1 PMID:19325107; HGI with HRD1 PMID:19325107
- UBC6 (E2 ubiquitin-conjugating protein UBC6): involved in, IMP (has input STE6) PMID:18191224; IMP (has input MATALPHA2) PMID:8393731; IGI with SEC61 PMID:8396728; IGI with SEC61 PMID:8641272; 5 more

Genes annotated directly: involved in, IBA (6):
- ECM29 (Ecm29p)
- OTU1 (ubiquitin-specific protease OTU1)
- SAN1 (ubiquitin-protein ligase SAN1)
- UBX3 (clathrin-mediated endocytosis regulator UBX3)
- UBX6 (Ubx6p)
- UBX7 (Ubx7p)

Complexes and other annotated entities (7):
- Doa10 E3 ubiquitin ligase complex: involved in, NAS PMID:16179953
- HRD1 E3 ubiquitin ligase complex: involved in, NAS PMID:16873066
- CDC48-RAD23-UFD2 complex: involved in, NAS PMID:21807993
- Peptide:N-glycanase-Rad23 complex: involved in, IDA PMID:16401726
- CDC48-NPL4-UFD1 AAA ATPase complex: involved in, IDA PMID:31249135
- Luminal surveillance complex: involved in, NAS PMID:16873065
- CUE1-UBC7 ubiquitin-conjugating enzyme complex: involved in, NAS PMID:23665230

Further genes annotated to more specific terms (4):
- PDI1 (protein disulfide isomerase PDI1)
- YET1 (Yet1p)
- YET2 (Yet2p)
- YET3 (Yet3p)

GO term: ERAD pathway
The protein catabolic pathway which targets endoplasmic reticulum (ER)-resident proteins for degradation by the cytoplasmic proteasome. It begins with recognition of the ER-resident protein, includes retrotranslocation (dislocation) of the protein from the ER to the cytosol, protein modifications necessary for correct substrate transfer (e.g. ubiquitination), transport of the protein to the proteasome, and ends with degradation of the protein by the cytoplasmic proteasome.
Identifier: GO:0036503
Synonyms: endoplasmic reticulum-associated degradation; protein degradation by ERAD
Parent terms: is a proteasomal protein catabolic process; is a response to endoplasmic reticulum stress; is a response to chemical
Child terms with annotated genes: retrograde protein transport, ER to cytosol (12); ubiquitin-dependent glycoprotein ERAD pathway (4)
